Organism: Canis lupus familiaris
Source: Gene Ontology annotations
Aspect: biological process
Evidence codes: IEA electronic annotation

Genes annotated directly (2):
- DZIP1 (DAZ interacting zinc finger protein 1): involved in, IEA
- PCM1 (pericentriolar material 1): involved in, IEA

GO term: protein-containing complex localization to centriolar satellite
A protein-containing complex localization by which the complex is transported to, or maintained in, the centriolar satellite.
Identifier: GO:0140706
Parent terms: is a protein-containing complex localization
